# Np

Organism: Homo sapiens
Source: Enrichr library Jensen TISSUES
Set type: genes or proteins expressed in a tissue or cell type
Resource: http://tissues.jensenlab.org/

Genes (17):
- ACAN (aggrecan)
- ADAMTS13 (ADAM metallopeptidase with thrombospondin type 1 motif 13)
- ADAMTS5 (ADAM metallopeptidase with thrombospondin type 1 motif 5)
- BASP1 (brain abundant membrane attached signal protein 1)
- BMP7 (bone morphogenetic protein 7)
- CA12 (carbonic anhydrase 12)
- COL2A1 (collagen type II alpha 1 chain)
- FOXF1 (forkhead box F1)
- GDF5 (growth differentiation factor 5)
- IL1B (interleukin 1 beta)
- IVD (isovaleryl-CoA dehydrogenase)
- KRT19 (keratin 19)
- MMP13 (matrix metallopeptidase 13)
- MMP3 (matrix metallopeptidase 3)
- PAX1 (paired box 1)
- SOX9 (SRY-box transcription factor 9)
- TGFB3 (transforming growth factor beta 3)
